Organism: Homo sapiens
Source: KEA3, STRING.bind library
Content: physical partners from STRING

Interacting proteins (19):
PDIK1L CAB39L SLC2A12 PRKAG2 OXSR1 SLC2A6 SLC2A13 PRKAB1 STRADA PRKAG1 CAMKK2 SLC2A8 SLC2A10 CAB39 PRKAG3 CAMKK1 PRKAB2 STRADB STK39

Kinase: NIM1K (NIM1 serine/threonine protein kinase)
